chemical compound accumulation: increased (4beta-methylzymosterol-4alpha-carboxylic acid)
Saccharomyces cerevisiae S288C, Saccharomyces Genome Database phenotype annotations

Parent terms: is a chemical compound accumulation: increased

Genes whose perturbation gives this phenotype (1):
- ERG28 (Erg28p): reduction of function, classical genetics, 4α-carboxy-4β-methyl-5α-cholesta-8,24-dien-3β-ol, a carboxylic acid sterol and ergosterol precursor  PMID:29319811
